GO term: terpenoid biosynthetic process
Species: Mus musculus
Database: Gene Ontology annotations
Description: The chemical reactions and pathways resulting in the formation of terpenoids, any member of a class of compounds characterized by an isoprenoid chemical structure.
Identifier: GO:0016114
Synonyms: terpenoid anabolism; terpenoid biosynthesis; terpenoid formation; terpenoid synthesis
Parent terms: is a terpenoid metabolic process; is a isoprenoid biosynthetic process
Child terms with annotated genes: diterpenoid biosynthetic process (14); triterpenoid biosynthetic process (1); tetraterpenoid biosynthetic process (1); geranyl diphosphate biosynthetic process (2); geranylgeranyl diphosphate biosynthetic process (9); trans, trans-farnesyl diphosphate biosynthetic process (2); dolichol phosphate mannose biosynthetic process (4)
Aspect: biological process
Evidence codes: IEA electronic annotation

Genes annotated directly (1):
- Fdps (farnesyl diphosphate synthetase): involved in, IEA

Further genes annotated to more specific terms (28):
Acat2 Aldh1a1 Aldh1a2 Aldh1a3 Aldh1a7 Aldh8a1 Aox1 Ces1e Cyp1a1 Dhrs3 Dhrs9 Dolk Dpm1 Dpm2 Dpm3 Ggps1 Hmgcr Hmgcs1 Idi1 Lss Mvd Mvk Pmvk Rbp1 Rdh10
Rdh16 Rdh9 Rpe65
